Ehlers-Danlos syndrome
Mus musculus, Alliance of Genome Resources disease annotations

A collagen disease that is characterized by extremely flexible joints, elastic skin, and excessive bruising caused by a heritable defect in collagen synthesis, which leads to marked healing difficulties. EDS has five cardinal signs, which may be present to some degree in all of the subtypes. These five cardinal signs are skin fragility, blood vessel fragility, skin hyperelasticity, joint hypermobility, and characteristic subcutaneous nodules.

Identifier: DOID:13359
Synonyms: cutis elastica; cutis hyperelastica; Ehlers Danlos Disease; elastic skin
Parent terms: is a syndrome; is a vascular hemostatic disease; is a collagen disease; is a Skin Abnormalities; is a Genetic Skin Diseases
Child terms with annotated genes: Ehlers-Danlos syndrome spondylodysplastic type 2 (1); Ehlers-Danlos syndrome classic type 2 (1); Ehlers-Danlos syndrome cardiac valvular type (1); Ehlers-Danlos syndrome classic-like 1 (1); Ehlers-Danlos syndrome classic-like 2 (1); Ehlers-Danlos syndrome kyphoscoliotic type 1 (1); Ehlers-Danlos syndrome kyphoscoliotic type 2 (1); Ehlers-Danlos syndrome musculocontractural type 1 (1); Ehlers-Danlos syndrome musculocontractural type 2 (1); Ehlers-Danlos syndrome spondylodysplastic type 1 (1); Ehlers-Danlos syndrome spondylodysplastic type 3 (1); Ehlers-Danlos syndrome periodontal type 1 (2); Ehlers-Danlos syndrome periodontal type 2 (2); occipital horn syndrome (2); X-linked cardiac valvular dysplasia (1); Ehlers-Danlos syndrome classic type 1 (3); Ehlers-Danlos syndrome hypermobility type (1); Ehlers-Danlos Syndrome Type 4 (1); Ehlers-Danlos Syndrome Type 7 (3); Brittle Cornea Syndrome (2)
Evidence codes: IEA electronic annotation; TAS traceable author statement

Associated genes (15):
- Adamts2 (ADAM metallopeptidase with thrombospondin type 1 motif 2): implicated via orthology, IEA based on ADAMTS2 (Hsa)
- B3galt6 (UDP-Gal:betaGal beta 1,3-galactosyltransferase, polypeptide 6): implicated via orthology, IEA based on b3galt6 (Dre)
- B4galt7 (beta-1,4-galactosyltransferase 7): implicated via orthology, IEA based on b4galt7 (Dre), sqv-3 (Cel); IEA based on B4GALT7 (Hsa)
- Col1a1 (collagen, type I, alpha 1): implicated, TAS (Col1a1<M1Jrt>) PMID:24443344
- Col1a2 (collagen, type I, alpha 2): implicated via orthology, IEA based on COL1A2 (Hsa), col1a2 (Dre)
- Col3a1 (collagen, type III, alpha 1): implicated via orthology, IEA based on COL3A1 (Hsa)
- Col5a1 (collagen, type V, alpha 1): implicated via orthology, IEA based on COL5A1 (Hsa)
- Col5a2 (collagen, type V, alpha 2): implicated via orthology, IEA based on COL5A2 (Hsa)
- Dcn (decorin): implicated, TAS (Dcn<tm1Ioz>) PMID:9024701
- Lox (lysyl oxidase): implicated via orthology, IEA based on LOX (Hsa)
- Plod1 (procollagen-lysine, 2-oxoglutarate 5-dioxygenase 1): implicated, TAS (Plod1<tm1Soin>) PMID:17197443
- Slc39a13 (solute carrier family 39 (metal ion transporter), member 13): implicated via orthology, IEA based on SLC39A13 (Hsa)
- Tgfb1 (transforming growth factor, beta 1): marker via orthology, IEA based on TGFB1 (Hsa)
- Thbs2 (thrombospondin 2): implicated via orthology, IEA based on THBS2 (Hsa)
- Tnxb (tenascin XB): implicated via orthology, IEA based on TNXB (Hsa)

Further genes annotated to more specific terms (14):
Aebp1 Atp7a Atp7b C1ra C1rb C1s1 C1s2 Chst14 Dse Fkbp14 Flna Lum Prdm5 Zfp469
